Organism: Macaca mulatta
Source: Gene Ontology annotations
Aspect: cellular component
Evidence codes: IBA biological aspect of ancestor; IEA electronic annotation

Genes annotated directly (3):
- RAD51B (RAD51 paralog B): part of, IBA; IEA
- RAD51C (RAD51 paralog C): part of, IBA; IEA
- XRCC2 (X-ray repair cross complementing 2): part of, IBA; IEA

GO term: Rad51B-Rad51C-Rad51D-XRCC2 complex
A DNA recombinase mediator complex that contains the Rad51 paralogs RAD51B, RAD51C, RAD51D, and XRCC2, or orthologs thereof.
Identifier: GO:0033063
Synonyms: BCDX2 complex
Parent terms: is a DNA recombinase mediator complex; is a nuclear protein-containing complex
